Organism: Caenorhabditis elegans
Source: WormEnrichr library GO Biological Process AutoRIF Predicted zscore
Set type: genes predicted for the term from their co-expression with genes already linked to it

Genes (200):
gcy-28, ZK1290.13, tps-1, sma-10, ceh-18, kola-5, xbx-5, F46G10.2, emb-8, pitr-1, math-26, nxf-1, F42G2.2, fard-1, kcc-1, dop-2, pde-4, kcc-2, npr-28, ptr-21, mrp-1, pes-7, frm-10, smp-2, ZK470.2,
cest-26, itr-1, ipgm-1, faah-2, exp-2, pde-6, fshr-1, F47G3.1, unk-1, ilcr-1, acy-4, W05F2.7, vha-6, nkb-1, tub-2, plc-2, nhr-126, pld-1, bar-1, tbc-14, azin-1, abt-2, R07E3.1, nhx-4, Y47G6A.5,
K07E3.4, Y70G10A.3, pgp-3, akap-1, nhr-144, lite-1, crim-1, epg-5, kcnl-3, nhr-45, C26D10.6, ifb-2, ncs-2, lin-18, ztf-17, ampd-1, rskn-2, adah-1, lfe-2, gap-1, vhp-1, T04C9.1, srlf-32, T01E8.1, C52E2.5,
ndnf-1, pod-2, rege-1, F32B5.6, dnbp-1, gei-1, mca-3, haf-7, Y9C2UA.1, ppk-3, lin-14, C34B4.2, acy-3, tat-2, B0546.3, tax-6, tent-5, sma-4, olrn-1, jun-1, lpr-2, Y71G10AR.4, esyt-2, pqn-25, ets-4,
C44H9.5, eat-6, slo-2, rig-6, unc-13, ptr-24, C50D2.7, K02D10.1, nhr-5, F35C11.4, mgl-2, mfsc-1, F21D12.3, plc-1, C49A9.6, pgp-11, F35B12.10, T21C9.6, F41C3.2, K03A11.5, klf-1, unc-14, B0303.11, skn-1, Y32F6A.4,
xbp-1, bcat-1, K02F3.2, dapk-1, egl-10, hif-1, C15H9.4, F59E12.16, egl-4, abts-3, C34F6.10, ace-2, mrp-2, hir-1, T19D12.6, ipla-7, F59E12.6, hpo-34, rbc-1, pho-4, flp-19, pept-3, mth-1, gon-2, srr-4,
klp-4, egl-8, gon-1, prk-1, nhr-90, scav-1, frpr-5, kdin-1, ret-1, mop-25.1, T19D12.2, trk-1, unc-53, inx-16, itx-1, fbxl-1, tre-3, lact-3, nep-11, catp-7, ptr-8, ztf-7, pcp-1, camt-1, daf-4,
H10D12.2, pde-2, gtl-1, gem-1, F55H12.3, fbxl-3, lev-10, glt-4, kin-1, mig-23, pdfr-1, hmit-1.3, igeg-1, abt-4, ZC443.4, math-3, ZK131.11, pezo-1, hda-4, drh-2, daf-5, nhx-8, par-1, F28C1.3, dgk-5

Gene list: glucosylceramide metabolic process (GO:0006678)
